Organism: Homo sapiens
Source: miEAA, miRTarBase mature

microRNAs (37):
hsa-miR-365b-5p, hsa-miR-5693, hsa-miR-6879-3p, hsa-miR-4258, hsa-miR-4742-3p, hsa-miR-373-3p, hsa-miR-6499-3p, hsa-miR-6864-3p, hsa-miR-1307-3p, hsa-miR-4430, hsa-miR-4438, hsa-miR-4269, hsa-miR-3672, hsa-miR-365a-5p, hsa-miR-6773-3p, hsa-miR-5698, hsa-miR-891a-3p, hsa-miR-504-3p, hsa-miR-593-5p, hsa-miR-4638-5p, hsa-miR-143-5p, hsa-miR-4524a-3p, hsa-miR-17-5p, hsa-miR-3652, hsa-miR-122-5p,
hsa-miR-6812-3p, hsa-miR-6741-3p, hsa-miR-4740-3p, hsa-miR-6715b-5p, hsa-miR-500b-3p, hsa-miR-767-5p, hsa-miR-3135b, hsa-miR-6778-3p, hsa-miR-3199, hsa-miR-8052, hsa-miR-7151-3p, hsa-miR-215-3p

microRNA set: MFSD4B
